Organism: Homo sapiens
Source: Probes & Drugs

Targets (10):
- CHRM1 (cholinergic receptor muscarinic 1): biochemical pActivity 6.72
- CHRM2 (cholinergic receptor muscarinic 2): biochemical pActivity 6.33
- CHRM3 (cholinergic receptor muscarinic 3): biochemical pActivity 5.85
- CHRM4 (cholinergic receptor muscarinic 4): biochemical pActivity 6.0
- CHRM5 (cholinergic receptor muscarinic 5): biochemical pActivity 5.96
- DRD2 (dopamine receptor D2): biochemical pActivity 7.4
- HTR2A (5-hydroxytryptamine receptor 2A): biochemical pActivity 9.15
- HTR2C (5-hydroxytryptamine receptor 2C): biochemical pActivity 7.64
- HTR6 (5-hydroxytryptamine receptor 6): biochemical pActivity 7.77
- HTR7 (5-hydroxytryptamine receptor 7): biochemical pActivity 8.55

Compound: RILAPINE
